Organism: Homo sapiens
Source: Harmonizome dataset HMDB Metabolites of Enzymes
Set type: metabolite
Association: protein-metabolite associations by manual literature curation
Measurement: association by literature curation

Genes (34):
APOA1, APOA4, APOA5, APOB, APOC3, APOE, CD36, CEL, CES1, CETP, CPT1A, CPT1B, CPT2, DGAT1, DGAT2, LIPA, LIPC, LIPE, LIPF, LIPG, LPL, MGLL, MOGAT1, MOGAT2, MOGAT3,
MTTP, P4HB, PLB1, PNLIP, PNLIPRP1, PNLIPRP2, PNPLA3, PNPLA4, SLC27A1

Gene set: TG(20:4(5Z,8Z,11Z,14Z)/18:0/20:5(5Z,8Z,11Z,14Z,17Z))
Link: http://www.hmdb.ca/metabolites/HMDB54052
